melorheostosis
Homo sapiens, Rat Genome Database disease ontology annotations

An osteosclerosis that has material basis in a mutation of the LEMD3 gene which results in a hyperdense bony cortex.

Identifier: DOID:4253
Synonyms: MEL; Melorheostoses; MELORHEOSTOSIS, ISOLATED; MELORHEOSTOSIS, ISOLATED, SOMATIC MOSAIC; Melorheostosis of Leri
Parent terms: is a osteosclerosis
Child terms with annotated genes: Melorheostosis with Osteopoikilosis (1)
Evidence codes: EXP inferred from experiment; IAGP association of genotype and phenotype

Genes annotated directly (1):
- MAP2K1 (mitogen-activated protein kinase kinase 1): EXP from CTD; IAGP from OMIM; IAGP from ClinVar PMID:18632602; 2 more

Further genes annotated to more specific terms (1):
- LEMD3 (LEM domain containing 3)
